GO term: branched-chain-amino-acid:2-oxoglutarate transaminase activity
Species: Mus musculus
Database: Gene Ontology annotations
Description: Catalysis of the reaction: a branched-chain amino acid (L-leucine, L-isoleucine and L-valine) + 2-oxoglutarate = L-glutamate + a 2-oxocarboxylate derived from the branched-chain amino acid.
Identifier: GO:0004084
Synonyms: branched-chain amino acid aminotransferase activity; branched-chain-amino-acid transaminase activity
Parent terms: is a amino acid transaminase activity
Child terms with annotated genes: L-leucine:2-oxoglutarate transaminase activity (2); L-valine:2-oxoglutarate transaminase activity (2); L-isoleucine:2-oxoglutarate transaminase activity (2)
Aspect: molecular function
Evidence codes: IDA direct assay; IEA electronic annotation; IMP mutant phenotype; ISO sequence orthology

Genes annotated directly (2):
- Bcat1 (branched chain aminotransferase 1, cytosolic): enables, IDA PMID:14755340; IDA (part of L-isoleucine catabolic process; occurs in cytosol) PMID:14755340; IDA (part of L-leucine catabolic process; occurs in cytosol) PMID:14755340; IDA (part of L-valine catabolic process; occurs in cytosol) PMID:14755340; 2 more
- Bcat2 (branched chain aminotransferase 2, mitochondrial): enables, IDA PMID:14755340; IMP (part of L-isoleucine catabolic process; occurs in mitochondrial matrix) PMID:14755340; IMP (part of L-leucine catabolic process; occurs in mitochondrial matrix) PMID:14755340; IMP (part of L-valine catabolic process; occurs in mitochondrial matrix) PMID:14755340; 2 more
